Gene set: FBXO38
Species: Homo sapiens
Database: Harmonizome dataset Pathway Commons Protein-Protein Interactions
Description: F-box protein 38. This gene encodes a large protein that contains an F-box domain and may participate in protein ubiquitination. The encoded protein is a transcriptional co-activator of Krueppel-like factor 7 (Klf7). A heterozygous mutation in this gene was found in individuals with autosomal dominant distal hereditary motor neuronopathy type IID. There is a pseudogene for this gene on chromosome 4. Alternative splicing results in multiple transcript variants. [provided by RefSeq, Dec 2013] (NCBI Entrez Gene Database, 81545)
Link: http://www.ncbi.nlm.nih.gov/gene/81545
Set type: interacting protein
Association: protein-protein associations from low-throughput or high-throughput protein-protein interaction data
Measurement: association by data aggregation

Genes (102):
ABRAXAS2, MASTL, MORC3, SOX30, DYNLL1, KLF7, IFFO2, PIGR, CCDC6, CTTNBP2NL, STK25, NEK9, MOB4, FBXO30, MTPAP, RCOR3, MCM4, CREB3L2, PPP2CB, EIF4B, USP19, ZMYM4, USP7, DNMT1, GLCCI1,
SACK1D, DYNC2I2, MCM6, ZMYM3, PIP, RAE1, AGGF1, DYNC1I2, GMPS, BABAM2, CRKL, SRP68, HSP90AA1, ZNF609, CIZ1, BABAM1, HLTF, CDC37, EML3, HDAC2, DYNC2I1, HUWE1, PRKAR2A, APP, NUP98,
ARB2A, DYNC1LI2, KNSTRN, HSP90AB1, DOCK7, TRIP12, DYNLRB1, MCMBP, DYNC1LI1, DCAF7, SPAG5, KANK2, DCAF4, USP14, LTF, YLPM1, UBC, ZMYM2, BRCC3, AMBRA1, TRPS1, SKP1, PDCD10, GTF2I, MPO,
AKAP1, STRIP1, MCM5, TLK2, PPP2CA, SCML2, HMMR, STRN3, GPHN, TP53BP1, ZNF207, STRN, PPM1G, RING1, DYNLL2, KDM1A, DEFA1, TLK1, RCOR1, PPIL4, KIF3A, PPP2R1A, DYNC1H1, KANK1, BUB3,
ABL2, STRN4
